Compound: Mibefradil dihydrochloride
Species: Homo sapiens
Database: DSigDB
Evidence: text mining of abstracts

Genes named with it (3):
- CACNA1H (calcium voltage-gated channel subunit alpha1 H): PMID 24477235, 22972512, 24705276, 24473561, 20705601, 20453553
- CAV2 (caveolin 2): PMID 24477235, 20547167, 22781074, 24473561, 20705601, 20453553
- SLC25A20 (solute carrier family 25 member 20): PMID 21039820, 23555398, 24779296, 20192922, 23234460, 23449490
